# increased trabecular bone connectivity density

Organism: Rattus norvegicus
Source: Rat Genome Database, Mammalian Phenotype annotations

increase in the extent of attachments between trabeculae; it may be expressed in ratios of nodes to free ends, trabecular bone pattern factor, and related measures

Genes whose perturbation gives this phenotype (1):
- Ctns (cystinosin, lysosomal cystine transporter): PMID:35695380

Identifier: MP:0010932
Synonyms: increased trabecular bone interconnectivity index
Parent terms: is a abnormal trabecular bone connectivity density
